# anterior neuropore closure

Organism: Mus musculus
Source: Gene Ontology annotations
Aspect: biological process
Evidence codes: IMP mutant phenotype

The joining together of the neural folds of the rostral opening of the neural tube. The anterior neuropore appears before the process of neural tube closure is complete.

Genes annotated directly (2):
- Gatad2a (GATA zinc finger domain containing 2A): acts upstream of or within, IMP PMID:17565372
- Tfap2a (transcription factor AP-2, alpha): acts upstream of or within, IMP (occurs in caudal neuropore) PMID:8622765

Identifier: GO:0021506
Parent terms: is a morphogenesis of embryonic epithelium; part of neuropore closure
